regulation of mRNA stability
Candidozyma auris, Gene Ontology annotations

Any process that modulates the propensity of mRNA molecules to degradation. Includes processes that both stabilize and destabilize mRNAs.

Identifier: GO:0043488
Parent terms: is a regulation of RNA stability; is a regulation of mRNA catabolic process
Child terms with annotated genes: regulation of mRNA stability involved in response to stress (1); mRNA stabilization (1); mRNA destabilization (4)
Aspect: biological process
Evidence codes: IEA electronic annotation

Genes annotated directly (1):
- B9J08_003264: acts upstream of or within, IEA

Further genes annotated to more specific terms (6):
B9J08_000442, B9J08_000774, B9J08_001439, B9J08_002649, B9J08_003870, CJI97_000720
